Set: abnormality of circulating protein level
Species: Homo sapiens
Database: Harmonizome dataset GWASdb SNP-Phenotype Associations
Link: http://jjwanglab.org/gwasdb/gwasdb2/gwasdb2/go_trait/HP:0010876
Set type: phenotype
Association: gene-phenotype associations by manual GWAS curation
Measurement: genetic association by data aggregation from genome-wide association and other genetic association studies

Genes (166):
APOC1, HNF1A, KLKB1, ACKR1, GGT1, IL6R, GCKR, LUC7L, SLC22A12, NRXN2, CCND3, CRP, EDN1, TMPRSS6, SLC2A9, TNFRSF13B, TOMM40, G6PD, APOE, NECTIN2, SH2B3, HPN, HFE, NLRP3, TNFSF13,
MIR22HG, LIPC, RCL1, PSMD3, LEPR, ABCG2, LOC157273, ALPL, PNPLA3, GP1BA, MARCHF8, GPLD1, THPO, DOCK4, TREM2, PRKAG2, SLC14A2, OASL, THRB, TIMM23, ALDH2, C12orf43, DOCK7, HNF4A, HBA1,
DENND4A, TMEM79, BCL7B, RORA, BRAP, RPS11, SAMM50, UBE2L3, WDR72, LOC100506403, CDK6, FRMD5, PTPN2, TERT, XPO7, LRP2, PRKCE, ABO, TYMP, CCDC162P, GPRC6A, PSMC3, CCSER1, TFR2, CETP,
CD68, TPD52L3, BAZ1B, UHRF2, MMP26, ITGA4, LRRC2, CHRNA3, GALP, NCAPH2, LINC00540, EPO, MMP25, KIAA1217, CERS3, LRP1B, KCNH1, KIF3A, GMDS, ABTB3, SLC66A2, KCNMB2, RGS6, LDLRAD4, MUC5B,
TTC7B, SYN3, LYRM4, NTMT2, FAM234A, MGRN1, NOD1, ART3, KCNQ3, SERPINB8, PARD3B, MAN2A1, SUPT3H, ST6GALNAC3, ABCA1, THBS2, FEM1C, GRK3, SMAD9, TNRC18, VIT, FHIT, GNAS, ENPEP, WDR7,
CSMD1, NELL1, ASIC2, PTGFRN, GFRA2, SERINC5, CREB3L3, DPP10, DNER, RNF150, SLC26A9, GRIA4, UTRN, SNX29, TDRP, LOXHD1, ALB, NR2C2, KLHDC4, DCHS2, ARL5B, PTPRN2, LOC339622, STARD13, DAAM2,
MGLL, METTL22, FGD5, ABCC8, CYP7B1, TPM4, LCT, STX8, LRCH1, GRID2, ZAN, MYB, SLC17A3, TFRC, SPTA1, ZNF451
